PARM1 (Homo sapiens): relations recorded in curated interaction databases

PARM1 interacts with CARMIL1 (BioGRID) [PMID 33961781]; CENPH (BioGRID) [PMID 33961781]; ERGIC2 (BioGRID) [PMID 33961781]; GALNT16 (BioGRID) [PMID 33961781]; IL6ST (BioGRID) [PMID 33961781]; LGALS1 (BioGRID) [PMID 33961781]; ORC4 (BioGRID) [PMID 33961781]; SCCPDH (BioGRID) [PMID 33961781]; SNX17 (BioGRID) [PMID 33961781]; SORBS3 (BioGRID) [PMID 33961781]; STEAP2 (BioGRID) [PMID 33961781]; STEAP3 (BioGRID) [PMID 33961781]; UBQLN2 (IntAct/BioGRID) [PMID 32296183]; ULBP3 (BioGRID) [PMID 33961781].